Pathway: RHOH GTPase cycle
Species: Rattus norvegicus
Database: Reactome, Enrichment Map gene sets
Identifier: R-RNO-9013407.1
Note: members projected from human orthologs

Genes (36):
Vcp, Uaca, Tfrc, Zap70, Rock2, Nipsnap2, Jup, Arhgdia, Dbt, Slc4a7, Rab7a, Mtr, Pak2, Arhgdib, Tmem59, Osbpl11, Lamtor1, Arhgdig, Csk, Pak1, Nsfl1c, Fam91a1, Stom, Pak5, Pak4,
Ralgapa1, Wdr11, Vamp3, Rhoh, Lck, Cav1, Slc1a5, Vangl1, Tuba1b, Pak6, Rock1
